Organism: Homo sapiens
Source: miEAA, NPInter mature

microRNAs (42):
- hsa-miR-1228-3p
- hsa-miR-1250-5p
- hsa-miR-1265
- hsa-miR-130a-3p
- hsa-miR-130b-3p
- hsa-miR-143-3p
- hsa-miR-181a-3p
- hsa-miR-181b-5p
- hsa-miR-181c-3p
- hsa-miR-181d-5p
- hsa-miR-19a-3p
- hsa-miR-19b-1-5p
- hsa-miR-23a-3p
- hsa-miR-23b-3p
- hsa-miR-23c
- hsa-miR-301a-3p
- hsa-miR-301b-3p
- hsa-miR-30a-3p
- hsa-miR-30b-3p
- hsa-miR-30c-1-3p
- hsa-miR-30d-3p
- hsa-miR-30e-3p
- hsa-miR-3120-3p
- hsa-miR-3121-3p
- hsa-miR-3133
- hsa-miR-3185
- hsa-miR-338-3p
- hsa-miR-342-3p
- hsa-miR-3666
- hsa-miR-4262
- hsa-miR-4295
- hsa-miR-454-3p
- hsa-miR-495-3p
- hsa-miR-498-5p
- hsa-miR-499a-3p
- hsa-miR-519a-3p
- hsa-miR-519b-3p
- hsa-miR-519c-3p
- hsa-miR-555
- hsa-miR-662
- hsa-miR-671-3p
- hsa-miR-759

microRNA set: FAM73B
